# stereocilium

Organism: Canis lupus familiaris
Source: Gene Ontology annotations
Aspect: cellular component
Evidence codes: IBA biological aspect of ancestor; IEA electronic annotation

An actin-based protrusion from the apical surface of auditory and vestibular hair cells and of neuromast cells. These protrusions are supported by a bundle of cross-linked actin filaments (an actin cable), oriented such that the plus (barbed) ends are at the tip of the protrusion, capped by a tip complex which bridges to the plasma. Bundles of stereocilia act as mechanosensory organelles.

Genes annotated directly (2):
- GRXCR1 (glutaredoxin and cysteine rich domain containing 1): is active in, IBA | located in, IEA
- ADGRV1 (adhesion G protein-coupled receptor V1): is active in, IBA | located in, IEA

Genes annotated directly: located in, IEA (31):
- A0A8I3MRH0
- ADCY6 (adenylate cyclase 6)
- ATP8B1 (ATPase phospholipid transporting 8B1)
- BBS2 (Bardet-Biedl syndrome 2)
- CIB2 (calcium and integrin binding family member 2)
- CLRN1 (clarin 1)
- EPS8 (EGFR pathway substrate 8, signaling adaptor)
- EPS8L2 (EPS8 signaling adaptor L2)
- ESPN (espin)
- ESPNL (espin like)
- FCHSD2 (FCH and double SH3 domains 2)
- FSCN2 (fascin actin-bundling protein 2, retinal)
- IFT20 (intraflagellar transport 20)
- MORN4 (MORN repeat containing 4)
- MPP1 (MAGUK p55 scaffold protein 1)
- MYO3A (myosin IIIA)
- MYO3B (myosin IIIB)
- MYO7A (myosin VIIA)
- NHERF1 (NHERF family PDZ scaffold protein 1)
- PCDH15 (protocadherin related 15)
- PDZD7 (PDZ domain containing 7)
- PLS1 (plastin 1)
- PTPRQ (protein tyrosine phosphatase receptor type Q)
- RHOC (ras homolog family member C)
- STX4 (syntaxin 4)
- TMC1 (transmembrane channel like 1)
- TMC2 (transmembrane channel like 2)
- TPRN (taperin)
- TSPEAR (thrombospondin type laminin G domain and EAR repeats)
- TWF2 (twinfilin actin binding protein 2)
- WHRN (whirlin)

Further genes annotated to more specific terms (10):
- CDC14A (cell division cycle 14A)
- CEACAM16 (CEA cell adhesion molecule 16, tectorial membrane component)
- GRXCR2 (glutaredoxin and cysteine rich domain containing 2)
- MYO1C (myosin IC)
- PJVK (pejvakin)
- PKHD1L1 (PKHD1 like 1)
- RIPOR2 (RHO family interacting cell polarization regulator 2)
- STRC (stereocilin)
- USH1C (USH1 protein network component harmonin)
- USH2A (usherin)

Identifier: GO:0032420
Parent terms: is a neuron projection; is a actin-based cell projection; part of stereocilium bundle
Child terms with annotated genes: stereocilium tip (14); stereocilium membrane (5); stereocilium shaft (2); stereocilium base (4)
